Phenotype: increased testes secretion
Species: Mus musculus
Database: Mouse Genome Informatics, Mammalian Phenotype annotations of single-gene genotypes
Description: elevation in the production and/or release of hormones from testicular tissue
Identifier: MP:0014271
Synonyms: elevated testis secretion; male hypergonadism
Parent terms: is a abnormal testes secretion; is a increased sex gland secretion

Genes whose perturbation gives this phenotype (1):
- H3f4 (H3.4 histone, cluster member): H3f4<em1Aha>/H3f4<em1Aha> PMID:39624989
